Organism: Drosophila melanogaster
Source: Alliance of Genome Resources curated wild-type expression

Genes expressed here (1):
- Or67b (Odorant receptor 67b): (adult stage, in situ reporter); (adult stage, in situ reporter) PMID:23719164; 2 more

Structure: antennal lobe glomerulus VA3
Ventro-anterior glomerulus of the adult antennal lobe. It lies lateral to glomerulus VA2 and ventral to glomerulus VA7.
Identifier: FBbt:00003943
Synonyms: antennal glomerulus VA3
Parent terms: is a adult olfactory antennal lobe glomerulus
